Organism: Homo sapiens
Source: Enrichr library GlyGen Glycosylated Proteins 2022
Set type: proteins carrying a glycan
Resource: https://www.glygen.org/

Genes (44):
BGN, BUB1B, C3, COL12A1, COL6A2, COL6A3, CORO1C, DNAH11, DSC2, EPB41L3, F11R, F2, FBN1, FN1, HPX, HSPG2, IL1RAP, L1CAM, LAMA1, LAMA2, LAMA4, LAMA5, LAMC1, LAMP1, LMBRD1,
LRG1, LRP1, LTF, MAP10, NAGLU, PEAK1, PIP, POSTN, PTGDS, SCG3, SERPINA1, SPARC, SPON1, TF, THBS1, THBS2, UMOD, VPS13A, VTN

Gene list: G72398FA
